# cocaine abuse

Organism: Homo sapiens
Source: Rat Genome Database disease ontology annotations
Evidence codes: IAGP association of genotype and phenotype; IEP expression pattern; ISO sequence orthology

A substance abuse that involves the recurring use of cocaine despite negative consequences.

Genes annotated directly (39):
- BCHE (butyrylcholinesterase): severity, ISO PMID:21540357
- BDNF (brain derived neurotrophic factor): ISO PMID:31280332
- BMAL1 (basic helix-loop-helix ARNT like 1): ISO PMID:15994025
- CARTPT (CART prepropeptide): IEP PMID:15009677
- CCL5 (C-C motif chemokine ligand 5): severity, IEP PMID:21806491
- CD40LG (CD40 ligand): severity, IEP PMID:21806491
- CHRNA5 (cholinergic receptor nicotinic alpha 5 subunit): onset, IAGP PMID:32841724
- CHRNA6 (cholinergic receptor nicotinic alpha 6 subunit): susceptibility, IAGP PMID:24675634
- CHRNB4 (cholinergic receptor nicotinic beta 4 subunit): onset, IAGP PMID:32841724
- CLOCK (clock circadian regulator): ISO PMID:15994025
- CNR2 (cannabinoid receptor 2): treatment, ISO PMID:31437433
- CREB1 (cAMP responsive element binding protein 1): ISO PMID:18001273; ISO PMID:24205196
- CRHBP (corticotropin releasing hormone binding protein): ameliorates, IAGP PMID:30844877
- CRY1 (cryptochrome circadian regulator 1): ISO
- FGF2 (fibroblast growth factor 2): ISO PMID:27114539
- FKBP5 (FKBP prolyl isomerase 5): sexual dimorphism, ISO PMID:31029877
- FOS (Fos proto-oncogene, AP-1 transcription factor subunit): treatment, ISO PMID:28366798
- FOSB (FosB proto-oncogene, AP-1 transcription factor subunit): ISO PMID:17572394; ISO PMID:9294222
- GRIA1 (glutamate ionotropic receptor AMPA type subunit 1): ISO PMID:11801363; ISO PMID:22197517 | sexual dimorphism, ISO PMID:33497752
- HCRT (hypocretin neuropeptide precursor): treatment, ISO PMID:29454841
- HOMER2 (homer scaffold protein 2): ISO PMID:29234834
- HTR1A (5-hydroxytryptamine receptor 1A): ISO PMID:9723786 | treatment, ISO PMID:31437433
- HTR2A (5-hydroxytryptamine receptor 2A): ISO PMID:11259563; ISO PMID:27733540 | treatment, ISO PMID:20814782
- HTR2C (5-hydroxytryptamine receptor 2C): treatment, ISO PMID:20814782
- MAPK1 (mitogen-activated protein kinase 1): ISO PMID:25522720
- MAPK3 (mitogen-activated protein kinase 3): ISO PMID:25522720
- MB (myoglobin): IEP PMID:8989474
- NPAS2 (neuronal PAS domain protein 2): ISO
- NPY1R (neuropeptide Y receptor Y1): susceptibility, IAGP PMID:33242852
- NR3C1 (nuclear receptor subfamily 3 group C member 1): IEP PMID:29761890 | treatment, ISO PMID:12805318; ISO PMID:9765324
- NTRK2 (neurotrophic receptor tyrosine kinase 2): ISO PMID:31280332 | treatment, ISO PMID:27576164
- OPRL1 (opioid related nociceptin receptor 1): ISO PMID:23219985
- PDYN (prodynorphin): ISO PMID:12523490; ISO PMID:7694032
- PER1 (period circadian regulator 1): ISO PMID:15994025
- PER2 (period circadian regulator 2): ISO PMID:15994025
- PNOC (prepronociceptin): ISO PMID:23219985
- PRL (prolactin): treatment, IEP PMID:17391744
- TLR2 (toll like receptor 2): ISO PMID:26860188
- TRPV1 (transient receptor potential cation channel subfamily V member 1): treatment, ISO PMID:31437433

Identifier: DOID:809
Synonyms: cocaine use disorder
Parent terms: is a substance abuse; is a Cocaine-Related Disorders
